Relations of Saccharomyces cerevisiae GPN3 in curated interaction databases, through Pathway Commons

GPN3 interacts with CCR4 (BioGRID) [PMID 29158339]; GPN2 (BioGRID) [PMID 23267056].